Organism: Caenorhabditis elegans
Source: Alliance of Genome Resources disease annotations
Evidence codes: IEA electronic annotation

Associated genes (3):
- acs-22 (Very long-chain fatty acid transport protein;long-chain-fatty-acid--CoA ligase): implicated via orthology, IEA based on Slc27a4 (Mmu)
- fce-1 (CAAX prenyl protease 1 homolog): implicated via orthology, IEA based on STE24 (Sce), ZMPSTE24 (Hsa)
- acs-20 (long-chain-fatty-acid--CoA ligase): implicated via orthology, IEA based on Slc27a4 (Mmu)

Further genes annotated to more specific terms (6):
- ifa-1 (Intermediate filament protein A;Intermediate filament protein ifa-1)
- ifa-3 (Intermediate filament protein ifa-3)
- ifb-2 (Intermediate filament protein ifb-2)
- ifc-1 (Intermediate filament protein ifc-1)
- lmn-1 (Lamin-1)
- mua-6 (Intermediate filament protein ifa-2)

Disease: restrictive dermopathy
A skin disease characterized by thin, tightly adherent translucent skin with erosions at flexure sites, superficial vessels, typical facial dysmorphism, and generalized joint ankylosis. Prenatal signs may include intrauterine growth retardation, reduced fetal movements, polyhydramnios, and premature rupture of the membranes. Most infants die within the first week of life.
Identifier: DOID:0060762
Synonyms: fetal hypokinesia sequence due to restrictive dermopathy; hyperkeratosis-contracture syndrome; infantile restrictive dermopathy; lethal restrictive dermopathy; lethal tight skin contracture syndrome; tight skin contracture syndrome
Parent terms: is a Skin Abnormalities; is a Laminopathies; is a Contracture
Child terms with annotated genes: restrictive dermopathy 1 (1); restrictive dermopathy 2 (6)
